Organism: Homo sapiens
Source: Human Phenotype Ontology gene annotations

Genes with this phenotype in their diseases (91):
- RNASEH1 (ribonuclease H1): Adult-onset chronic progressive external ophthalmoplegia with mitochondrial myopathy (ORPHA:329336, occasional)
- SLC52A3 (solute carrier family 52 member 3): Brown-Vialetto-van Laere syndrome 1 (OMIM:211530, 1/9)
- PDZD7 (PDZ domain containing 7): Usher syndrome type 2 (ORPHA:231178, occasional)
- GTF2I (general transcription factor IIi): Williams syndrome (ORPHA:904, very frequent)
- PMP22 (peripheral myelin protein 22): Charcot-Marie-Tooth disease type 1E (ORPHA:90658, occasional); Charcot-Marie-Tooth disease type 1A (ORPHA:101081, occasional)
- BCAS3 (BCAS3 microtubule associated cell migration factor): Hengel-Maroofian-Schols syndrome (OMIM:619641, 2/15)
- NCF1 (neutrophil cytosolic factor 1): Williams syndrome (ORPHA:904, very frequent)
- FXN (frataxin): Friedreich ataxia (ORPHA:95, very frequent)
- USH1C (USH1 protein network component harmonin): Usher syndrome type 1 (ORPHA:231169, frequent)
- MYO7A (myosin VIIA): Usher syndrome type 2 (ORPHA:231178, occasional); Usher syndrome type 1 (ORPHA:231169, frequent)
- FKBP6 (FKBP prolyl isomerase family member 6 (inactive)): Williams syndrome (ORPHA:904, very frequent)
- UCHL1 (ubiquitin C-terminal hydrolase L1): Young-onset Parkinson disease (ORPHA:2828, occasional)
- TAF1 (TATA-box binding protein associated factor 1): intellectual developmental disorder, X-linked, syndromic 33 (OMIM:300966, 4/9)
- NDUFA1 (NADH:ubiquinone oxidoreductase subunit A1): mitochondrial complex I deficiency, nuclear type 12 (OMIM:301020, 1/3)
- PUS3 (pseudouridine synthase 3): Severe growth deficiency-strabismus-extensive dermal melanocytosis-intellectual disability syndrome (ORPHA:488627, occasional)
- CHD4 (chromodomain helicase DNA binding protein 4): Sifrim-Hitz-Weiss syndrome (OMIM:617159, 1/5)
- RFC2 (replication factor C subunit 2): Williams syndrome (ORPHA:904, very frequent)
- ESPN (espin): Usher syndrome type 1 (ORPHA:231169, frequent)
- BUD23 (BUD23 rRNA methyltransferase and ribosome maturation factor): Williams syndrome (ORPHA:904, very frequent)
- CCDC28B (coiled-coil domain containing 28B): Bardet-Biedl syndrome 1 (OMIM:209900)
- MAPT (microtubule associated protein tau): supranuclear palsy, progressive, 1 (OMIM:601104, 1/1); Progressive supranuclear palsy-pure akinesia with gait freezing syndrome (ORPHA:240094, frequent); Classic progressive supranuclear palsy syndrome (ORPHA:240071, frequent)
- ADGRV1 (adhesion G protein-coupled receptor V1): Usher syndrome type 2 (ORPHA:231178, occasional)
- ATXN7L3 (ataxin 7 like 3): Harel-Tora neurodevelopmental syndrome (OMIM:621377, 1/1)
- TMEM270 (transmembrane protein 270): Williams syndrome (ORPHA:904, very frequent)
- SPEN (spen family transcriptional repressor): Radio-Tartaglia syndrome (OMIM:619312, 14/27)
- PRKN (parkin RBR E3 ubiquitin protein ligase): Young-onset Parkinson disease (ORPHA:2828, occasional)
- DNAJC6 (DnaJ heat shock protein family (Hsp40) member C6): Young-onset Parkinson disease (ORPHA:2828, occasional)
- LIMK1 (LIM domain kinase 1): Williams syndrome (ORPHA:904, very frequent)
- ATL1 (atlastin GTPase 1): Hereditary sensory and autonomic neuropathy type 1 (ORPHA:36386, very frequent)
- CLIP2 (CAP-Gly domain containing linker protein 2): Williams syndrome (ORPHA:904, very frequent)
- KAT6A (lysine acetyltransferase 6A): autosomal dominant intellectual disability-craniofacial anomalies-cardiac defects syndrome (OMIM:616268, 5/5)
- FBXO7 (F-box protein 7): parkinsonian-pyramidal syndrome (OMIM:260300, 2/2)
- BAZ1B (bromodomain adjacent to zinc finger domain 1B): Williams syndrome (ORPHA:904, very frequent)
- SPTLC2 (serine palmitoyltransferase long chain base subunit 2): Hereditary sensory and autonomic neuropathy type 1 (ORPHA:36386, very frequent)
- SYNJ1 (synaptojanin 1): Young-onset Parkinson disease (ORPHA:2828, occasional)
- GDAP2 (ganglioside induced differentiation associated protein 2): spinocerebellar ataxia, autosomal recessive 27 (OMIM:618369, 1/2)
- PIK3R5 (phosphoinositide-3-kinase regulatory subunit 5): Spinocerebellar ataxia with axonal neuropathy type 2 (ORPHA:64753, frequent)
- DEAF1 (DEAF1 transcription factor): Intellectual disability-epilepsy-extrapyramidal syndrome (ORPHA:468620, occasional)
- VPS37D (VPS37D subunit of ESCRT-I): Williams syndrome (ORPHA:904, very frequent)
- ELFN1 (extracellular leucine rich repeat and fibronectin type III domain containing 1): Dursun-Ozgul neurodevelopmental syndrome (OMIM:621344, 2/6)
- PIGG (phosphatidylinositol glycan anchor biosynthesis class G (EMM blood group)): Early-onset epilepsy-intellectual disability-brain anomalies syndrome (ORPHA:488635, frequent)
- TELO2 (telomere maintenance 2): TELO2-related intellectual disability-neurodevelopmental disorder (ORPHA:488642, very frequent)
- CDH23 (cadherin related 23): Usher syndrome type 1 (ORPHA:231169, frequent)
- FDXR (ferredoxin reductase): multiple mitochondrial dysfunctions syndrome 9B (OMIM:620887, 1/1)
- ATP5F1D (ATP synthase F1 subunit delta): mitochondrial complex V (ATP synthase) deficiency, nuclear type 5 (OMIM:618120, 1/2)
- METTL27 (methyltransferase like 27): Williams syndrome (ORPHA:904, very frequent)
- USH1G (USH1 protein network component sans): Usher syndrome type 1 (ORPHA:231169, frequent)
- TTBK2 (tau tubulin kinase 2): Spinocerebellar ataxia type 11 (ORPHA:98767, very frequent); spinocerebellar ataxia type 11 (OMIM:604432)
- PINK1 (PTEN induced kinase 1): Young-onset Parkinson disease (ORPHA:2828, occasional)
- MLXIPL (MLX interacting protein like): Williams-Beuren syndrome (OMIM:194050, frequent)
- GALT (galactose-1-phosphate uridylyltransferase): Classic galactosemia (ORPHA:79239, occasional)
- BBS1 (Bardet-Biedl syndrome 1): Bardet-Biedl syndrome 1 (OMIM:209900)
- PCDH15 (protocadherin related 15): Usher syndrome type 1 (ORPHA:231169, frequent)
- SLC2A3 (solute carrier family 2 member 3): Huntington disease (ORPHA:399, frequent)
- PARK7 (Parkinsonism associated deglycase): Young-onset Parkinson disease (ORPHA:2828, occasional)
- HTT (huntingtin): Huntington disease (ORPHA:399, frequent)
- MAU2 (MAU2 sister chromatid cohesion factor): Cornelia de Lange syndrome 7 (OMIM:621570, 1/1)
- GTF2IRD2 (GTF2I repeat domain containing 2): Williams syndrome (ORPHA:904, very frequent)
- ELN (elastin): Williams syndrome (ORPHA:904, very frequent); Williams-Beuren syndrome (OMIM:194050, frequent)
- SETX (senataxin): Spinocerebellar ataxia with axonal neuropathy type 2 (ORPHA:64753, frequent)
- PPP2R5C (protein phosphatase 2 regulatory subunit B'gamma): Houge-Janssens syndrome 4 (OMIM:621185, 2/2)
- ATXN1 (ataxin 1): Spinocerebellar ataxia type 1 (ORPHA:98755, occasional)
- FLNC (filamin C): FLNC-related handgrip and calf weakness-distal myopathy (ORPHA:63273, frequent)
- WHRN (whirlin): Usher syndrome type 2 (ORPHA:231178, occasional)
- TBL2 (transducin beta like 2): Williams syndrome (ORPHA:904, very frequent)
- RRM2B (ribonucleotide reductase regulatory TP53 inducible subunit M2B): Adult-onset chronic progressive external ophthalmoplegia with mitochondrial myopathy (ORPHA:329336, occasional)
- SPTLC1 (serine palmitoyltransferase long chain base subunit 1): Hereditary sensory and autonomic neuropathy type 1 (ORPHA:36386, very frequent)
- GTF2IRD1 (GTF2I repeat domain containing 1): Williams syndrome (ORPHA:904, very frequent)
- ALS2 (alsin Rho guanine nucleotide exchange factor ALS2): Juvenile primary lateral sclerosis (ORPHA:247604, very frequent)
- ADGRG1 (adhesion G protein-coupled receptor G1): Bilateral frontoparietal polymicrogyria (ORPHA:101070, frequent)
- ARL6 (ARF like GTPase 6): Bardet-Biedl syndrome 1 (OMIM:209900)
- LRRK2 (leucine rich repeat kinase 2): Young-onset Parkinson disease (ORPHA:2828, occasional)
- HTRA2 (HtrA serine peptidase 2): Young-onset Parkinson disease (ORPHA:2828, occasional)
- CAPN1 (calpain 1): autosomal recessive spastic paraplegia type 76 (OMIM:616907, 6/6)
- ATXN10 (ataxin 10): Spinocerebellar ataxia type 10 (ORPHA:98761, frequent)
- USH2A (usherin): Usher syndrome type 2 (ORPHA:231178, occasional)
- MPV17 (mitochondrial inner membrane protein MPV17): mitochondrial DNA depletion syndrome 6 (hepatocerebral type) (OMIM:256810, 1/1)
- VCP (valosin containing protein): Autosomal dominant Charcot-Marie-Tooth disease type 2Y (ORPHA:435387, frequent)
- UBE3A (ubiquitin protein ligase E3A): Angelman syndrome due to maternal 15q11q13 deletion (ORPHA:98794, occasional); Angelman syndrome due to paternal uniparental disomy of chromosome 15 (ORPHA:98795, occasional); Angelman syndrome due to a point mutation (ORPHA:411511, occasional)
- DNAJC30 (DnaJ heat shock protein family (Hsp40) member C30): Williams syndrome (ORPHA:904, very frequent)
- STX1A (syntaxin 1A): Williams syndrome (ORPHA:904, very frequent)
- PODXL (podocalyxin like): Young-onset Parkinson disease (ORPHA:2828, occasional)
- HK1 (hexokinase 1): Charcot-Marie-Tooth disease type 4G (ORPHA:99953, occasional)
- PAN2 (poly(A) specific ribonuclease subunit PAN2): developmental delay with variable cardiac and renal congenital anomalies and dysmorphic facies (OMIM:621384, 1/1)
- VPS13C (vacuolar protein sorting 13 homolog C): Young-onset Parkinson disease (ORPHA:2828, occasional)
- ATL3 (atlastin GTPase 3): Hereditary sensory and autonomic neuropathy type 1 (ORPHA:36386, very frequent)
- SNCA (synuclein alpha): Young-onset Parkinson disease (ORPHA:2828, occasional)
- ERLIN2 (ER lipid raft associated 2): Juvenile primary lateral sclerosis (ORPHA:247604, very frequent)
- EIF4H (eukaryotic translation initiation factor 4H): Williams syndrome (ORPHA:904, very frequent)
- SPG7 (SPG7 matrix AAA peptidase subunit, paraplegin): Primary lateral sclerosis (ORPHA:35689, frequent)
- OCA2 (OCA2 melanosomal transmembrane protein): Angelman syndrome due to maternal 15q11q13 deletion (ORPHA:98794, occasional)

Phenotype: Gait imbalance
Identifier: HP:0002141
Synonyms: Abnormality of balance; Abnormality of equilibrium; Imbalanced walk
Parent terms: is a Gait disturbance
